morphine receptor activity
Xenopus tropicalis, Gene Ontology annotations

Combining with morphine (17-methyl-7,8-didehydro-4,5alpha-epoxymorphinan-3,6alpha-diol), and transmitting the signal across the membrane by activating an associated G-protein.

Identifier: GO:0038047
Parent terms: is a G protein-coupled opioid receptor activity
Aspect: molecular function
Evidence codes: IBA biological aspect of ancestor

Genes annotated directly (1):
- oprm1 (opioid receptor, mu 1): enables, IBA
